phosphatidylcholine intramembrane carrier activity
Homo sapiens, Gene Ontology annotations

Enables the transport of phosphatidylcholine from a region of a membrane to a different region on the same membrane.

Identifier: GO:0008525
Parent terms: is a intramembrane lipid carrier activity
Child terms with annotated genes: phosphatidylcholine floppase activity (8); phosphatidylcholine flippase activity (5)
Aspect: molecular function
Evidence codes: IBA biological aspect of ancestor; IDA direct assay; TAS traceable author statement

Genes annotated directly (5):
- PITPNM1 (phosphatidylinositol transfer protein membrane associated 1): enables, IBA
- PCTP (phosphatidylcholine transfer protein): enables, TAS PMID:10500206; TAS PMID:10542325; IDA PMID:12055623; IBA
- PITPNM2 (phosphatidylinositol transfer protein membrane associated 2): enables, IBA
- PITPNB (phosphatidylinositol transfer protein beta): enables, IDA PMID:16274224; IBA
- PITPNA (phosphatidylinositol transfer protein alpha): enables, IDA PMID:16274224; IDA (part of transport) PMID:22822086; TAS PMID:8194769; IBA

Shown not to apply (1):
- PITPNC1 (phosphatidylinositol transfer protein cytoplasmic 1): enables, IDA PMID:22822086

Further genes annotated to more specific terms (10):
ABCA1 ABCA3 ABCA7 ABCB1 ABCB4 ABCG1 ATP10A ATP10B ATP8B1 ATP8B2
